keratan sulfate proteoglycan metabolic process
Canis lupus familiaris, Gene Ontology annotations

The chemical reactions and pathways involving keratan sulfate proteoglycans, which consist of a core protein linked to a keratan sulfate glycosaminoglycan. The keratan sulfate chain is composed of the repeating disaccharide unit beta-(1,4)-N-acetyl-D-glucosamine-beta-(1,3)-galactose, both of which can be sulfated.

Identifier: GO:0042339
Synonyms: keratan sulfate metabolism; keratan sulphate metabolic process; keratan sulphate metabolism
Parent terms: is a proteoglycan metabolic process
Child terms with annotated genes: keratan sulfate proteoglycan biosynthetic process (4); keratan sulfate proteoglycan catabolic process (1)
Aspect: biological process
Evidence codes: IBA biological aspect of ancestor; IEA electronic annotation

Genes annotated directly (1):
- CHST1 (carbohydrate sulfotransferase 1): involved in, IBA; IEA

Further genes annotated to more specific terms (4):
- B3GNT7 (UDP-GlcNAc:betaGal beta-1,3-N-acetylglucosaminyltransferase 7)
- B4GALT4 (beta-1,4-galactosyltransferase 4)
- GLB1 (galactosidase beta 1)
- LOC489707 (carbohydrate sulfotransferase 6)
